Organism: Mus musculus
Source: Enrichr library Allen Brain Atlas
Set type: genes expressed above or below the brain average in a brain structure
Resource: http://www.brain-map.org/

Up-regulated or higher (301):
Adamts18, Adcy6, Adra2b, Akr1b10, Ap4m1, Hap1, Apobec4, Arhgap27, Arhgap36, Arid3a, Arl10, Arl6, Arvcf, Atxn7l3b, Avp, B3GNT1, Baiap3, Bex4, Brd1, Brdt, C11ORF94, C12ORF10, C14ORF39, C15ORF26, C16ORF52,
C17ORF74, C20ORF194, C22ORF23, Cacna1g, Cadm1, Calb1, Calb2, Calcr, Camk2d, Cartpt, Cavin4, Ccdc61, Cd200, Cd3d, Cd99l2, Cdh23, Cdk18, Cdk5rap1, Cdk5rap3, Cdkn2c, Cep152, Cep295nl, Clec4g, Col15a1, Col25a1,
Col2a1, Colec11, Cpsf4, Cpt1b, Crb1, Creld1, Crim1, Ctns, Cybb, Dcp1b, Ddah1, Dennd2c, Dock11, Dock6, Donson, Dsg4, Dync2h1, Ebf2, Ece2, Ecel1, Eef1b2, Eef1d, Eef2kmt, Entpd1, Epm2aip1,
Erg, Esr1, Esr2, Esyt3, Fam53c, Fam8a1, Fap, Fbxo10, Fem1c, Fezf1, Fhl1, Fign, Fkbp10, Fmnl3, Fmo5, Fstl5, Fxyd6, Gabrg1, Gabrg3, Gabrq, Gad2, Gal, Galnt5, Galntl6, Galr1,
Gap43, Gbx2, Gdpd2, Gga2, Glipr2, Glra2, Glra3, Gnai2, Gnat3, Gnb3, Gnl3l, Gpc3, Gpr101, Gpr17, Gpr22, Gpr4, Gprasp1, Gpx1, Gpx3, Gramd1a, Grb10, Greb1, Grik1, Ngb, Hip1r,
Hnrnph1, Hoxa10, Hs1bp3, Hsd17b6, Hspe1, Hydin, Id4, Il18rap, Il1rl2, Il20, Il27ra, Inpp4b, Isl1, Kcnk16, Klhl21, Lcmt2, Lef1, Lgals2, Lilrb4a, Lin28b, Lin9, Lmod3, LOC102288414, Lrrc15, Lrrtm2,
Lrtm2, Magel2, Magohb, Maob, Map3k15, Map6d1, Marco, Mcfd2, Mesd, Morn1, Msln, Mtif2, Mttp, Myl2, Nags, Necab1, Nenf, Nipal3, Npb, Nrsn2, Nsfl1c, Oit3, Or4k5, Oxt, P2ry1,
Pak1ip1, Pak3, Pappa2, Pcdh17, Pcdh18, Pcdh8, Pcdhgc3, Pdgfra, Pdilt, Pdzrn4, Pex7, Pgrmc1, Phf5a, Phka1, Phlda1, Pla2g3, Plagl1, Plce1, Plekhg1, Plin4, Pmch, Pnma2, Pnoc, Pnrc2, Pof1b,
Pramel13, Prkacb, Prkcd, Prkg2, Prlr, Prmt2, Pspn, Rab27b, Ralb, Rcn1, Reg4, Rgs17, Ring1, Rps2, Rps21, Rps23, Rrad, Rreb1, Rtl5, Rwdd2a, Rxfp3, Scg2, Scn5a, Selp, Sema4g,
Senp8, Serinc4, SERPINA1, Sfxn1, Sgsm1, Sh3bgrl, Sh3gl3, Sh3kbp1, Shc1, Six3, Slc12a1, Slc26a3, Slc32a1, Slc38a11, Slc45a2, Slitrk6, Snapc2, Snx29, Snx31, Spag6, Spcs2, Spef2, Ssbp4, Ssh1, Syce3,
Sycp3, Sypl2, Syt6, Sytl4, Tac2, Tagln2, Tbc1d10c, Terf2, Tex22, Tfap2e, Th, Thsd1, Timp2, Timp3, Tll2, Tlr9, Tmem215, Tmem86a, Tmie, Tnfrsf13c, Tnnt1, Tom1, Tox4, Tpo, Trex1,
Trh, Trim55, Trim66, Trit1, Tro, Tsku, Tspan33, Ucn3, Unc5d, Usp27x, Usp29, Vangl1, Wdr6, Wnt16, Wsb1, Xirp2, Xpo1, Xpr1, Xrra1, Zbtb33, Zbtb5, Zbtb7b, Zcchc12, Zdbf2, Zfhx3,
Zmym3

Down-regulated or lower (300):
Rbmx, Tmem135, Pde6a, Yeats4, Peds1, Scgb1a1, Cfl2, Prrg2, Zfand5, LOC101928761, Rabl3, Tmem95, Man1c1, Kank4, Ccdc157, Mapk13, Dhrs7, Traf3ip3, Rtp2, Tmem139, Cyb5rl, Sgsh, Krt31, Trdn, Lrrc14b,
Carns1, Nfic, Vav2, Oas3, Pipox, Kcnn1, Ufm1, Mdfic, ZNF559-ZNF177, Iqck, Tmem170, Rab4b, Slc38a7, Cdkn2aip, Zc3hav1l, Cenpi, Klb, H2bc7, Atp6v1g1, Lyl1, Krt25, Fbxo46, Slc22a16, Ostn, Slc7a2,
Gpx6, Col14a1, Lrriq3, Dbx1, ZNF180, Pacsin3, Mrgprx1, Pxmp4, Rigi, Scfd2, Ccno, Or56a3, Kyat3, Fbxo43, Stab2, Arrdc2, Telo2, Vnn1, Slc25a40, Cenpq, C4ORF47, Fzd9, Crygs, Nrn1l, Gpr18,
Scube3, Slc10a6, Gcgr, Slc45a3, Nox1, Socs4, C2ORF76, KIAA1522, Mlxipl, Fcna, Csnk1g3, Mtf1, Acadvl, St3gal3, Lrrc39, Kcne2, Harbi1, Thap1, Scnn1b, Jag1, Chchd1, Fbxo40, Ttbk1, Psmg2, Adat2,
Nfatc4, Rbpj, Tas1r2, Erbb2, Meltf, Ppp4r3b, Ypel5, Utp14a, KIAA0586, Bcl9l, Mrps2, Zkscan2, Dcaf4, Golt1a, Gdf2, Nme8, Akt1s1, Slc6a8, Frrs1, Snx5, Kdm2b, Cep350, Nudt5, ZNF175, Slc37a4,
Tsc22d2, ZNF438, Ccdc126, Tada1, Atp10b, Sfrp1, Wdr44, Tmem60, C16ORF59, Ipp, Pou1f1, Cmtm3, Pofut4, Cox10, Diablo, Mpped2, Rab34, Acy3, Aplnr, Bdkrb2, Clrn1, Cpm, Col4a6, Otc, Fam78a,
Usp44, Gle1, Nop10, Pggt1b, Ppp1r14d, Coq9, Rnf20, Zbp1, Aif1, Sclt1, Tmprss4, Kif9, Kcnu1, Cnksr1, Rpa1, Btbd2, Fhip1a, Gzma, Gtpbp3, Abhd16b, Hspb3, Ambn, Evx2, Sirt6, Slc25a46,
Dnase1, Bmp5, Cybrd1, Bub1, Eri1, Tiprl, Ccdc13, Ca5a, Mlx, Nlrp2, Serpinb9, Zfp354a, Zfp382, C12ORF42, Dhps, C8ORF59, Eaf1, Acyp1, Duoxa2, Or1j1, Zfand2b, Osr1, Atp6v0d2, Or1m1, Herpud2,
Supt7l, Tsen54, Trmt9b, Ubxn8, Rgs18, Pla1a, Pnpla5, Heph, Ccdc89, Gna13, Ak8, Nanog, Cpn2, Tubd1, Lrrc3c, Coxfa4l2, Pcdhb16, Invs, Lig4, Mrpl24, Med22, Uevld, Birc7, Sucnr1, Pigo,
Jund, C12ORF5, KIAA0196, Avpr2, Tpx2, Pdpn, Rhoh, Zfand1, Emilin2, Kank2, Mob3a, Gab2, Anapc13, Or51f2, Katnip, Prss38, Fstl3, Tmem221, Ankrd12, Zfp770, Tmt1b, C8b, Ube3b, Tbp, P4ha3,
Fut2, Slc7a6os, Gxylt2, Ropn1l, Ercc3, Fam149b, Hyal2, Clec12b, B3galt4, Sfxn4, Antxr1, Ddx20, Slco4a1, Zfp326, C1ra, Zfp672, Nr1d1, Fsd1l, Clec5a, Casq1, Lim2, Qtgal, Sstr3, Gdf9, Selenoi,
Pcdhgb1, Trim72, Tmprss5, Cdk5rap2, Foxo4, Adgra2, Mtpap, Syde1, Or10j5, Phpt1, Taf13, Peli2, Asgr1, Zc3h8, Ccdc121, Dcaf17, Panx3, Lmf1, Itgb1bp1, Dna2, C8ORF58, Rnf185, Alg1, Iqub, Tm4sf4

Gene list: peduncular nucleus of the stria medullaris
